Set: MP_ABNORMAL_GABAERGIC_NEURON_MORPHOLOGY
Species: Mus musculus
Database: MSigDB 2026.2.Mm, Mammalian Phenotype Ontology
Description: any structural anomaly of the neurons that utilize gamma-aminobutyric acid as a neurotransmitter
Exact source: MP:0003245

Members (28):
Bdnf, Vps54, Mkln1, Ip6k3, Gbx1, Drd2, Dlx5, Polg, Cntn1, Klk8, Kcnd3, Cln5, Ccdc88a, Helt, Tardbp, Lbx1, Slc25a12, Drd1, Ppt1, Ptf1a, Bicd2, Chrna7, Slc6a8, Plaur, Arx,
Dlx6os1, Dbx1, Clcn3
